Organism: Homo sapiens
Source: Harmonizome dataset TargetScan Predicted Conserved microRNA Targets
Set type: microRNA
Association: target gene-microRNA associations predicted using conserved miRNA seed sequences
Measurement: association by computational motif search

Genes (301):
TMCC1 FBXL4 ZFC3H1 NSD3 ERO1B UPP1 WDR36 ODR4 CPEB2 CTPS1 PHACTR4 PGK1 KHDRBS2 HIPK3 TAFA1 INPP4A BRCC3 SMIM7 MTCL3 SLC23A1 IPCEF1 CDX1 PRM1 NWD1 PRRG1
KLHL1 PPP2R1B SKAP2 LIAS RYK DDX3Y TMC5 VAMP3 ITGA10 FAM13B ARX MAP4K4 DSE LRCH1 TNFSF4 OIP5 RREB1 MTTP DDX3X GNS MEST PCSK6 CDC27 POLQ PTPN12
PALM2AKAP2 EEF1A2 ARIH1 DR1 FCAMR MRPS25 POU2F2 RAP2C WIPF2 RBPMS SUV39H2 SLC8A1 HNRNPA2B1 EP300 TFRC SPART CHD3 PPM1B EPHA5 ZNF236 TIMP4 HMGCS2 WDR33 ZFAT GPN1
SPOPL KCNJ6 ZDHHC21 KY CPEB4 PAQR8 PURB C17orf75 RAB11FIP2 MLANA SPTLC3 USP51 PLCB4 C16orf54 MRM2 NCOA1 CLNK SLC5A3 UNC80 ELF4 NFIB CD48 MAPRE1 ACER2 ID4
MEIS2 DAZ4 DAZ3 DAZ1 USP47 DAZ2 PLS3 ZNF654 MYO1H FAM219B PICALM GNG10 VAMP4 INSIG1 DNAJC25-GNG10 B4GALT5 FAM199X PA2G4 CD109 UBE3A IL20RB ZBTB11 KPNA4 IMPG2 AGPS
C5orf63 PSD3 RCOR1 COPS8 TIMM8A PAPOLA NIPBL FAR1 HELZ TOB2 VAPA PATJ FOXK1 NLGN1 SLC39A10 ZC3H10 TNIP1 POM121C CREBBP RPS6KA3 DONSON POM121 HDX APOBEC1 PRDM12
AP3M1 RSPO4 NUFIP2 CERK SIRAL1 JAM3 SMAD2 RAB11FIP3 CNNM2 PDE5A STYX SEMA5A NUAK1 BRWD3 ITIH5 ANK1 NOVA1 FBXO9 DDX52 TFAP2B RNF214 TMEM9B PGGT1B SOX9 NR1D2
CDK6 SFTA3 SOX1 NAB2 TMEM260 ANKRD22 RBMS1 TRAF3 CACNG2 FIGNL2 PTPN11 PDE2A AIF1L ZNF106 RRAGD SMARCD1 NAMPT PYGO2 AMER1 IVNS1ABP ZNF286B ZNF410 UBAP2L MSN ZNF286A
SMO ZNF516 CDKL2 CD151 SEC16A PPP3R1 IL12B OSBPL10 OPA3 MYRF CUX1 CLLU1 MATR3 CENPO RAD9A RASAL2 MCTP2 MOCS1 GSR SYPL2 DIP2C NOX4 GID8 TEC CAPN6
PTPN3 ZNF831 TMEM33 SKI SAR1B SPECC1L SLC25A39 AKAP6 ARRDC3 BAHD1 PBX1 DSEL ARCN1 ZFAND5 POGZ SURF4 ENOSF1 RNF144B ATP1B2 NOTCH2 TANC2 ONECUT2 PAPPA APOOL TFDP2
GPR153 CTBP2 HMGB3 IDE KMT2D CLOCK ATXN7L3 PRELP INSR DLG3 CREB1 RUBCN DSG3 MTAP GJC1 EPAS1 ZNF518A TNRC6B DYRK1A MAP3K2 MXD1 TCF4 L2HGDH BCAT1 MBNL3
SESTD1 PLCB3 ITGB8 ELFN2 ADARB2 PEG10 LSAMP VPS13C TENT4B ANKRD52 TMEM178B QKI KIAA1549L METTL8 CERS6 SLC5A12 SERBP1 NFIA KCMF1 KCNQ3 SLC15A2 MAP3K13 RORA HEYL FAIM2
HIP1

Gene list: hsa-miR-4635
Link: http://www.targetscan.org/cgi-bin/targetscan/vert_70/targetscan.cgi?mirg=hsa-miR-4635
